Gene list: CXCR4 signaling pathway
Species: Homo sapiens
Database: Enrichr library BioPlanet 2019
Set type: genes taking part in a curated pathway
Resource: https://tripod.nih.gov/bioplanet/

Genes (116):
- AKT1 (AKT serine/threonine kinase 1)
- ARR3 (arrestin 3)
- ARRB2 (arrestin beta 2)
- BAD (BCL2 associated agonist of cell death)
- BCAR1 (BCAR1 scaffold protein, Cas family member)
- BLK (BLK proto-oncogene, Src family tyrosine kinase)
- CD247 (CD247 molecule)
- CD3D (CD3 delta subunit of T-cell receptor complex)
- CD3E (CD3 epsilon subunit of T-cell receptor complex)
- CD3G (CD3 gamma subunit of T-cell receptor complex)
- CD4 (CD4 molecule)
- CDC42 (cell division cycle 42)
- CFL1 (cofilin 1)
- CRK (CRK proto-oncogene, adaptor protein)
- CSK (C-terminal Src kinase)
- CXCL12 (C-X-C motif chemokine ligand 12)
- CXCR4 (C-X-C motif chemokine receptor 4)
- DNM1 (dynamin 1)
- ERVW-1 (endogenous retrovirus group W member 1, envelope)
- FGR (FGR proto-oncogene, Src family tyrosine kinase)
- FOXO1 (forkhead box O1)
- FYN (FYN proto-oncogene, Src family tyrosine kinase)
- GNA13 (G protein subunit alpha 13)
- GNAI1 (G protein subunit alpha i1)
- GNAI2 (G protein subunit alpha i2)
- GNAI3 (G protein subunit alpha i3)
- GNAO1 (G protein subunit alpha o1)
- GNAQ (G protein subunit alpha q)
- GNAZ (G protein subunit alpha z)
- GNB1 (G protein subunit beta 1)
- GNG2 (G protein subunit gamma 2)
- GRK2 (G protein-coupled receptor kinase 2)
- GRK6 (G protein-coupled receptor kinase 6)
- HCK (HCK proto-oncogene, Src family tyrosine kinase)
- HGS (hepatocyte growth factor-regulated tyrosine kinase substrate)
- HLA-DRA (major histocompatibility complex, class II, DR alpha)
- HLA-DRB1 (major histocompatibility complex, class II, DR beta 1)
- HRAS (HRas proto-oncogene, GTPase)
- ITCH (itchy E3 ubiquitin protein ligase)
- ITGA1 (integrin subunit alpha 1)
- ITGA10 (integrin subunit alpha 10)
- ITGA11 (integrin subunit alpha 11)
- ITGA2 (integrin subunit alpha 2)
- ITGA3 (integrin subunit alpha 3)
- ITGA4 (integrin subunit alpha 4)
- ITGA5 (integrin subunit alpha 5)
- ITGA6 (integrin subunit alpha 6)
- ITGA7 (integrin subunit alpha 7)
- ITGA8 (integrin subunit alpha 8)
- ITGA9 (integrin subunit alpha 9)
- ITGAV (integrin subunit alpha V)
- ITGB1 (integrin subunit beta 1)
- JAK2 (Janus kinase 2)
- LCK (LCK proto-oncogene, Src family tyrosine kinase)
- LIMK1 (LIM domain kinase 1)
- LYN (LYN proto-oncogene, Src family tyrosine kinase)
- MAP2K1 (mitogen-activated protein kinase kinase 1)
- MAPK1 (mitogen-activated protein kinase 1)
- MAPK3 (mitogen-activated protein kinase 3)
- MAPKAP1 (MAPK associated protein 1)
- MLST8 (MTOR associated protein MLST8)
- MMP9 (matrix metallopeptidase 9)
- MTOR (mechanistic target of rapamycin kinase)
- NFKB1 (nuclear factor kappa B subunit 1)
- PAG1 (phosphoprotein membrane anchor with glycosphingolipid microdomains 1)
- PAK1 (p21 (RAC1) activated kinase 1)
- PDPK1 (3-phosphoinositide dependent protein kinase 1)
- PIK3C2G (phosphatidylinositol-4-phosphate 3-kinase catalytic subunit type 2 gamma)
- PIK3CA (phosphatidylinositol-4,5-bisphosphate 3-kinase catalytic subunit alpha)
- PIK3CB (phosphatidylinositol-4,5-bisphosphate 3-kinase catalytic subunit beta)
- PIK3CD (phosphatidylinositol-4,5-bisphosphate 3-kinase catalytic subunit delta)
- PIK3CG (phosphatidylinositol-4,5-bisphosphate 3-kinase catalytic subunit gamma)
- PIK3R1 (phosphoinositide-3-kinase regulatory subunit 1)
- PIK3R2 (phosphoinositide-3-kinase regulatory subunit 2)
- PIK3R3 (phosphoinositide-3-kinase regulatory subunit 3)
- PIK3R5 (phosphoinositide-3-kinase regulatory subunit 5)
- PIK3R6 (phosphoinositide-3-kinase regulatory subunit 6)
- PLCB1 (phospholipase C beta 1)
- PLCB2 (phospholipase C beta 2)
- PLCB3 (phospholipase C beta 3)
- PLCG1 (phospholipase C gamma 1)
- PRKCA (protein kinase C alpha)
- PRKCB (protein kinase C beta)
- PRKCZ (protein kinase C zeta)
- PTEN (phosphatase and tensin homolog)
- PTK2 (protein tyrosine kinase 2)
- PTK2B (protein tyrosine kinase 2 beta)
- PTPN11 (protein tyrosine phosphatase non-receptor type 11)
- PTPN6 (protein tyrosine phosphatase non-receptor type 6)
- PTPRC (protein tyrosine phosphatase receptor type C)
- PXN (paxillin)
- RAC1 (Rac family small GTPase 1)
- RACK1 (receptor for activated C kinase 1)
- RAF1 (Raf-1 proto-oncogene, serine/threonine kinase)
- RALB (RAS like proto-oncogene B)
- RAP1B (RAP1B, member of RAS oncogene family)
- RELA (RELA proto-oncogene, NF-kB subunit)
- RGS1 (regulator of G protein signaling 1)
- RHOA (ras homolog family member A)
- RHOB (ras homolog family member B)
- RHOC (ras homolog family member C)
- RICTOR (RPTOR independent companion of MTOR complex 2)
- SRC (SRC proto-oncogene, non-receptor tyrosine kinase)
- SSH1 (slingshot protein phosphatase 1)
- STAT1 (signal transducer and activator of transcription 1)
- STAT2 (signal transducer and activator of transcription 2)
- STAT3 (signal transducer and activator of transcription 3)
- STAT5A (signal transducer and activator of transcription 5A)
- STAT5B (signal transducer and activator of transcription 5B)
- TRA (T cell receptor alpha locus)
- TRB (T cell receptor beta locus)
- UBQLN1 (ubiquilin 1)
- VAV1 (vav guanine nucleotide exchange factor 1)
- VPS4A (vacuolar protein sorting 4 homolog A)
- VPS4B (vacuolar protein sorting 4 homolog B)
- YES1 (YES proto-oncogene 1, Src family tyrosine kinase)
